Organism: Mus musculus
Source: MSigDB 2026.2.Mm, Mammalian Phenotype Ontology

Members (70):
- Nkx2-1 (NK2 homeobox 1)
- Cldn18 (claudin 18)
- Myzap (myocardial zonula adherens protein)
- Fen1 (flap structure specific endonuclease 1)
- Kcnq1ot1 (KCNQ1 overlapping transcript 1)
- Bmal1 (basic helix-loop-helix ARNT like 1)
- Tlr2 (toll-like receptor 2)
- Spin4 (spindlin family, member 4)
- Ids (iduronate 2-sulfatase)
- Kcnd1 (potassium voltage-gated channel, Shal-related family, member 1)
- Nek6 (NIMA (never in mitosis gene a)-related expressed kinase 6)
- Ppargc1a (peroxisome proliferative activated receptor, gamma, coactivator 1 alpha)
- Stk40 (serine/threonine kinase 40)
- Por (cytochrome p450 oxidoreductase)
- Hspb8 (heat shock protein family B (small) member 8)
- Grb10 (growth factor receptor bound protein 10)
- Ecsit (ECSIT signalling integrator)
- Spp1 (secreted phosphoprotein 1)
- Csrp3 (cysteine and glycine-rich protein 3)
- Nr3c1 (nuclear receptor subfamily 3, group C, member 1)
- Snord50b (small nucleolar RNA, C/D box 50B)
- Cela1 (chymotrypsin-like elastase family, member 1)
- Klf3 (Kruppel-like transcription factor 3 (basic))
- Ccn2 (cellular communication network factor 2)
- Mtg1 (mitochondrial ribosome-associated GTPase 1)
- Gpc3 (glypican 3)
- Ptger4 (prostaglandin E receptor 4 (subtype EP4))
- Snx5 (sorting nexin 5)
- Zfp521 (zinc finger protein 521)
- Ncoa1 (nuclear receptor coactivator 1)
- Dedd (death effector domain-containing)
- Dusp14 (dual specificity phosphatase 14)
- Esr1 (estrogen receptor 1 (alpha))
- Thbd (thrombomodulin)
- Fgf9 (fibroblast growth factor 9)
- Mapk6 (mitogen-activated protein kinase 6)
- Scn5a (sodium channel, voltage-gated, type V, alpha)
- Tbc1d25 (TBC1 domain family, member 25)
- Lox (lysyl oxidase)
- Nol3 (nucleolar protein 3 (apoptosis repressor with CARD domain))
- Hey2 (hairy/enhancer-of-split related with YRPW motif 2)
- Fbxw5 (F-box and WD-40 domain protein 5)
- Abca3 (ATP-binding cassette, sub-family A member 3)
- Padi6 (peptidyl arginine deiminase, type VI)
- Ace2 (angiotensin converting enzyme 2)
- Hpcal4 (hippocalcin-like 4)
- Gpi1 (glucose-6-phosphate isomerase 1)
- Atr (ataxia telangiectasia and Rad3 related)
- Siglec1 (sialic acid binding Ig-like lectin 1, sialoadhesin)
- Nfe2l2 (nuclear factor, erythroid derived 2, like 2)
- Hdnr (Hand2 downstream lncRNA)
- Pik3cb (phosphatidylinositol-4,5-bisphosphate 3-kinase catalytic subunit beta)
- Npc2 (NPC intracellular cholesterol transporter 2)
- Gli2 (GLI-Kruppel family member GLI2)
- Adra2b (adrenergic receptor, alpha 2b)
- Ccdc33 (coiled-coil domain containing 33)
- Scnn1g (sodium channel, nonvoltage-gated 1 gamma)
- Npc1 (NPC intracellular cholesterol transporter 1)
- Ldha (lactate dehydrogenase A)
- Dlg1 (discs large MAGUK scaffold protein 1)
- Apbb2 (amyloid beta precursor protein binding family B member 2)
- Dhcr7 (7-dehydrocholesterol reductase)
- Hoxa5 (homeobox A5)
- Adgrf5 (adhesion G protein-coupled receptor F5)
- Nfib (nuclear factor I/B)
- Twist2 (twist basic helix-loop-helix transcription factor 2)
- Thoc2 (THO complex 2)
- Rap1gds1 (RAP1, GTP-GDP dissociation stimulator 1)
- Gli3 (GLI-Kruppel family member GLI3)
- Snord50a (small nucleolar RNA, C/D box 50A)

Set: MP_ABNORMAL_LUNG_WEIGHT
anomaly in the average weight of the lung
Exact source: MP:0005629
